# fatty acid elongation, saturated fatty acid

Organism: Aspergillus nidulans FGSC A4
Source: Gene Ontology annotations
Aspect: biological process
Evidence codes: IBA biological aspect of ancestor

Elongation of a saturated fatty acid chain.

Genes annotated directly (3):
- ANIA_00981 (elongation of very long chain fatty acids protein): involved in, IBA
- ANIA_06435 (elongation of very long chain fatty acids protein): involved in, IBA
- ANIA_08117 (elongation of very long chain fatty acids protein): involved in, IBA

Identifier: GO:0019367
Parent terms: is a fatty acid elongation
